Organism: Homo sapiens
Source: Harmonizome dataset HPO Gene-Disease Associations
Set type: phenotype
Association: gene-phenotype associations by mapping disease genes to disease phenotypes
Measurement: association by data aggregation

Genes (65):
MYH3, UBE3B, ATRIP, TPM3, DDX11, LMNA, MED12, TBX1, TPM2, B4GALT7, PCNT, TNNT3, ELN, RFC2, SELENON, NSDHL, GHR, SLC16A2, NHS, B3GAT3, POLR1D, SEMA3E, FLNA, NSUN2, BAZ1B,
UPF3B, RUNX2, BLM, ZDHHC9, WRN, CLIP2, ATR, INSR, GTF2IRD1, FBXL4, FMR1, CEP152, LIMK1, SLC9A6, ACTA1, MTM1, GTF2I, TBL2, SLC6A8, TUBB4A, ZMPSTE24, TCOF1, PAX3, EYA1, RBBP8,
POLR1C, LIG4, SOX9, TNNI2, NOG, PQBP1, BCOR, ATP7A, FGFR3, CPAP, CHD7, NFIX, FBN1, RECQL4, AP4E1

Gene list: small face
A face that is short (HP:0011219) and narrow (HP:0000275). (Human Phenotype Ontology, HP_0000274)
Link: http://compbio.charite.de/hpoweb/showterm?id=HP:0000274
